# immunodeficiency 15B

Organism: Xenopus laevis
Source: Alliance of Genome Resources disease annotations
Evidence codes: IEA electronic annotation

A severe combined immunodeficiency characterized by onset in infancy of life-threatening bacterial, fungal, and viral infections, failure to thrive, impaired differentiation and activation of immune cells, and hypo- or agammaglobulinemia but relatively normal B and T cell numbers that has material basis in homozygous or compound heterozygous mutation in the IKBKB gene on chromosome 8p11.21.

Associated genes (1):
- ikbkb.L (inhibitor of kappa light polypeptide gene enhancer in B-cells, kinase beta L homeolog): implicated via orthology, IEA based on IKBKB (Hsa)

Identifier: DOID:0111959
Synonyms: IMD15B; SEVERE COMBINED IMMUNODEFICIENCY DUE TO IKK2 DEFICIENCY
Parent terms: is a autosomal recessive disease; is a severe combined immunodeficiency; is a IMMUNODEFICIENCY 15
